Organism: Homo sapiens
Source: Harmonizome dataset CCLE Cell Line Gene CNV Profiles
Set type: cell line
Association: gene-cell line associations by copy number variation of gene across cell lines
Measurement: copy number variation by microarray

High copy number (1207):
VAV3, DPH6, SSBP2, ATP6AP1L, TBC1D22A, ST8SIA4, FAM174A, LOC100133050, GINM1, MIR192, MIR194-2, GPHA2, PPP2R5B, EHD1, ATG2A, SLC22A20P, SPDYC, CAPN1, CDCA5, VPS51, ZFPL1, CATSPERH, TM7SF2, MRPL49, ZNHIT2,
SYVN1, FAU, ARL2, BATF2, NAALADL1, SNX15, ARL2-SNX15, SAC3D1, MAJIN, ST20-AS1, MTHFS, ST20-MTHFS, ST20, MINAR1, WNT16, PCNX3, SIPA1, MIR4489, RELA, MIR4690, ZNRD2, ZNRD2-DT, FAM89B, ADORA3, MAP3K11,
EHBP1L1, KCNK7, LINC00927, BCL2A1, EPHA3, ING3, TSPAN12, CPED1, FAM3C, DPF2, TIGD3, SLC25A45, FRMD8, NEAT1, POLA2, MIR612, LTBP3, SCYL1, MALAT1, LINC00879, OVOL1, SNX32, RNASEH2C, KAT5, FOSL1,
CTSW, EFEMP2, CCDC85B, FIBP, CST6, BANF1, EIF1AD, CATSPER1, MUS81, CFL1, DRAP1, C11orf68, IL16, ZFAND6, FAH, TLNRD1, MESD, MIR4514, CFAP161, STARD5, TMC3, CDC42EP2, AP5B1, SART1, TSGA10IP,
ARNT2, ABHD17C, MIR549A, DNM1P41, AGMO, SMCHD1, SAXO2, MEX3B, GAL3ST3, SF3B2, KCND2, CD248, SLC29A2, RIN1, B3GNT1, BRMS1, YEATS2, GOLGA6L4, EFL1, LOC440300, GOLGA2P7, MIR4515, TM6SF1, KLC2, RAB1B,
CPEB1, LOC283692, LOC338963, AP3B2, LOC283693, WHAMM, FSD2, SCARNA15, CEMIP, NSUN3, SCAPER, RAMAC, GOLGA6L5P, C15orf40, BTBD1, PACS1, TMEM151A, YIF1A, CNIH2, MRPL11, NPAS4, BNC1, HDGFL3, DHFR2, POTEH,
SH3GL3, UBE2Q2P16, ZDHHC24, CTSF, CCDC87, ACTN3, BBS1, STX19, NMB, LINC00933, WDR73, ZSCAN2, SCAND2P, ARL13B, OR10G3, SALL2, MIR548AP, OR10G2, RBM4B, SPTBN2, PDE8A, ALPK3, CXCR2P1, RUFY4, PELI3,
UBE2Q2P1, DPP3, SLC28A1, OR11H12, HMGCR, METTL3, OR11H1, EFL1P1, SEC11A, ZNF592, OR4E2, GUSBP15, RPGRIP1, RAB2B, TOX4, SNORD8, SUPT16H, SNORD9, CHD8, RBM14-RBM4, RBM4, CCS, RBM14, F11, RCE1,
LRFN4, TOP6BL, LINC00221, KLKB1, CYP4V2, NUTM2D, LINC00641, MIR4709, NPC2, ISCA2, SYNDIG1L, ABCD4, VRTN, SLC17A3, VSX2, SYT12, CERT1, PROX2, SNORA79, RPS6KL1, DLST, COPS2, NDUFAF4P1, MIR4716, ZNF410,
ENTPD5, HOMER2, DHRS4L2, FAM161B, FCF1, AREL1, MIR3664, C18orf61, SEL1L, OR5AU1, AP1G2, HNRNPC, JPH4, BMPR2, DHRS4-AS1, DHRS2, PGF, ZC2HC1C, EIF2B2, MLH3, SECISBP2L, TMEM253, ZNF219, GTF2A1, GTF2H2B,
SMA4, DLG1, SERF1A, SERF1B, SMN2, SMN1, LTBP2, C11orf86, YLPM1, OR4K13, NRL, CPNE6, CARMIL3, FITM1, DCAF11, EMC9, PSME2, PSME1, PCK2, DHRS4L1, LIN52, PTGR2, MIR4505, CEP128, BBOF1,
ALDH6A1, ZFHX2, THTPA, RNF31, CHMP4A, REC8, TM9SF1, IPO4, TSSK4, MDP1, IRF9, NEDD8, NEDD8-MDP1, GMPR2, TINF2, TGM1, GMNN, ACYP1, OR11H2, C6orf62, PROS1, CEBPE, C14orf119, RNASE7, RNASE8,
ARHGEF40, TPPP2, NDRG2, RNASE13, RNASE1, ERG28, OR6S1, NAPG, RHOD, PC, APCDD1, GSTZ1, DIO2, NOXRED1, TMED8, MPPE1, ZDHHC22, CIPC, EID1, CEP152, SHC4, DIO2-AS1, DHRS4, PNMA1, IRF2BPL,
CMA1, CHMP1B, TXNDC2, VAPA, TGFB3, GPATCH2L, IFT43, MIR208B, VIPAS39, AHSA1, ISM2, BATF, SLIRP, SLIRP-OT1, RAB31, ESRRB, ANGEL1, SLC39A2, ALKBH1, METTL17, VASH1, ADCK1, LRRC74A, OR4K17, MC5R,
CBLN3, RNASE2, KHNYN, SDR39U1, RIPK3, NFATC4, NYNRIN, ADCY4, RABGGTA, LTB4R, NOP9, CIDEB, LTB4R2, DHRS1, RIPOR2, KAAG1, TDP2, MRS2, LINC02914, STON2, DAD1, CDH24, SLC7A8, REM2, ACIN1,
MIR4707, RBM23, C14orf93, HAUS4, PRMT5, AJUBA, PSMB5, PSMB11, IMPA2, RNASE6, EDDM3B, ANG, SLC10A1, FLVCR2, RIOX1, EDDM3A, OR4K14, CCDC177, ACOT6, POMT2, MIR1260A, NGB, SAMD15, ABHD4, CTSG,
GZMH, GZMB, TTLL5, TMEM63C, OR4L1, SLC7A7, LRP10, OXA1L, NGDN, FLRT2, FAM86C2P, ZFYVE1, MMP14, DCAF4, MRPL52, RBM25, GALK2, PPP4R1, MIR208A, PIEZO2, TWSG1, KIF26A, ASPG, MIR203A, MIR203B,
JDP2, RALBP1, NEK9, SHANK2-AS1, MIR1272, RBPMS2, SPTLC2, PIF1, PLEKHO2, SYNE3, MIR4526, GLRX5, SCARNA13, SNHG10, MIMS1, CCDC196, RNMT, GARIN2, ERH, MIR3976HG, MIR3976, OR4K1, ALDH5A1, KIAA0319, ACOT13,
OR4K5, OR4M1, OR4Q3, GPLD1, OR4K2, TMEM200C, TTC9, ADAM20, MED6, ADAM20P1, OR4N2, ADAM21, MAP3K9, SYNJ2BP, GALNT16, RNASE9, ATP5MJ, TDRD9, RPPH1, PARP2, RD3L, RNASE12, PPP1R13B-DT, RNASE11, OR4N5,
PSEN1, PAPLN, LOC100289511, SRSF5, SUSD6, ADAM21P1, COX16, OR4K15, MOK, SYNJ2BP-COX16, WDR20, ZNF839, SNORD53, SLC8A3, CHGA, GOLGA5, SMOC1, C2CD4A, ACOT4, DCAF5, RSL24D1, FGF7, DNAL1, GNAL, OR11G2,
LGMN, CXADRP3, POTEC, TCL6, TCL1B, TCL1A, CYP4F35P, BCL2L2, PPP1R3E, PABPN1, BCL2L2-PABPN1, SLC22A17, IL25, CMTM5, EFS, MYH6, TUNAR, MIR5190, COQ6, FOS, MIDEAS, LINC01220, ATP6V1D, LINC01550, DTWD1,
LYSET, MOAP1, IGDCC3, MYH7, TMED10, PDCD7, UBAP1L, CLPX, KBTBD13, MC2R, SPG21, ANKDD1A, OAZ2, PCLAF, TRIP4, EIF2S1, PLEK2, SNW1, LRRC30, CILP, ZNF609, AMN, SLC39A9, TEX9, TMEM229B,
UNC93B1, LINC00526, LINC00667, AKAIN1, ZBTB14, EPB41L3, MIR1266, EXD2, GNB5, HSP90AA1, NDUFV2, MIR1247, DIO3, DIO3OS, RNASE10, PNP, STXBP6, LDLRAD4-AS1, SNORD126, TTC5, CCNB1IP1, PCNX1, ANKRD12, LOC145474, SNORD56B,
LAMA1, CIDEA, LINC00668, MINDY2, NUMB, GSC, MIR628, MNS1, PLEKHD1, CINP, CMAHP, GSKIP, MIR627, PIERCE2, ATG2B, C14orf132, BDKRB2, BDKRB1, DPF3, NUDT8, TMEM87A, GON7, UBR7, MTFMT, COX8C,
RASL12, SLC51B, ITPK1-AS1, EVL, DEGS2, BTBD7, FAM227B, SSH3, ANKRD13D, GRK2, HOMEZ, SLC24A4, MIR4307, MIS18BP1, AP5M1, BCL2L10, USP14, MIR4708, THOC1, C2CD4B, FUT8-AS1, MIR4706, LOC100506321, VRK1, IGDCC4,
DICER1, MIR3173, PALS1, CHURC1, GPX2, RAB15, PARP16, NDUFB1, CPSF2, TRAF3, PRIMA1, HSP90AB4P, FAM81A, AKAP5, ZBTB25, ACTN1, SPTB, ANKRD20A5P, TEX21P, ZBTB1, HSPA2, MTHFD1, VTI1B, RDH11, ATXN3,
RDH12, PIGH, ALDH3B1, MIR4691, NDUFS8, TCIRG1, SLTM, CEP76, MGC15885, PLEKHG3, PTPN2, SNORD127, PTEN, PSMG2, BNIP2, PPP1R36, FKBP3, ZFYVE21, LINC00470, MYO5C, CDC42BPB, XRCC3, KLHL28, NRSN1, GCNT3,
HAUS2, LRRC57, FANCM, GTF2A2, PPP1R13B, PIP4P1, APEX1, KLHL33, OSGEP, PRPF39, CEP192, FOXN3, SEH1L, HDC, SLC27A2, TEP1, LINC01387, DDHD1, LINC00239, MIR2116, LINC00520, RPL13AP3, LDHAL6B, GANC, TBPL2,
AFG3L2, PRELID3A, ATG14, RFX7, DORIP1, RNASE4, SERPINA3, SERPINA4, SERPINA5, SERPINA13P, ADCYAP1, MIR4317, CAPN3, FERMT2, BEGAIN, WDR25, SLC25A47, LINC00523, SIPA1L1, WARS1, SLC25A29, DLK1, MIR345, SNORD113-1, MEG8,
SNORD113-2, MIR1185-2, MIR376A2, MIR376A1, MIR1193, MIR1197, MIR376C, MIR376B, MIR379, SNORD114-31, SNORD114-30, SNORD114-20, SNORD114-1, SNORD114-6, SNORD114-5, SNORD114-4, MIR494, MIR337, MIR136, MIR665, MIR889, MIR411, SNORD114-14, MIR539, MIR493,
MIR495, MIR300, MIR381, MIR380, MIR323A, MIR2392, MIR654, MIR543, MIR758, MIR1185-1, MIR487B, SNORD114-22, SNORD114-23, SNORD114-21, SNORD114-26, SNORD114-27, SNORD114-24, SNORD114-25, SNORD114-28, SNORD114-29, MIR299, MIR433, MIR432, MIR431, SNORD113-9,
SNORD113-4, SNORD113-5, SNORD113-6, SNORD113-7, RTL1, MIR329-2, MIR329-1, SNORD114-8, MIR127, SNORD114-9, SNORD114-3, SNORD114-2, SNORD114-7, SNORD114-19, SNORD114-18, SNORD114-13, SNORD114-12, SNORD114-11, SNORD114-10, SNORD114-17, SNORD114-16, SNORD114-15, YY1, PPP2R5C, GNPNAT1,
ERO1A, MIR770, MEG3, MIR409, MIR485, MIR154, MIR134, MIR410, MIR668, MIR369, MIR541, PSMC6, MIR412, MIR496, MIR382, MIR323B, MIR656, MIR655, MEG9, MIR487A, MIR377, STYX, TUBB6, RIN3, PLEKHH1,
ANKRD9, CDAN1, SERPINA6, MIR4309, PPP4R4, SERPINA10, IFI27L2, DNAAF4, IFI27, IFI27L1, DDX24, OTUB2, SNORD16, RPL4, SNORD18A, SNORD18C, SNORD18B, ZNF280D, VPS39, UBR1, TBX10, ALDH3B2, PTGER2, KTN1, KTN1-AS1,
SETD3, OR11H4, OR11H6, PLA2G4F, TECPR2, TTBK2, DICER1-AS1, CCNK, PIGB, CCDC85C, ACY3, VPS13C, ZFP36L1, RAB11A, LYSMD2, RPL10L, POLD4, NOVA1, CCDC197, KDM2A, ASB2, ITPK1, SPIRE1, FOXN3-AS1, TMOD2,
TMOD3, MARK3, RCOR1, TRMT61A, CKB, ZFYVE26, LEO1, MAPK6, BAG5, MIR4311, ATP8B4, LOC644669, EXOC5, FUT8, FOXN3-AS2, RAB12, MTCL1, FNTB, MIR3156-2, MAX, CHURC1-FNTB, EIF5, SNORA28, FOXB1, ADAMTSL3,
CARNS1, PPP1CA, TBC1D10C, ROCK1P1, WDR72, ARG2, CLMN, CCNB2, MIR190A, RNF111, KLC1, ALDH1A2, WDR89, PAPOLA, FBXO34, KMT5B, TOGARAM1, ARHGAP28, DLGAP5, LGALS3, SNAP23, LINC00605, TNFAIP2, EXOC3L4, ZNF106,
LOC145783, AK7, LOC145837, MIR629, TLE3, METTL4, NDC80, COLEC12, MYO1E, CCPG1, LINC00593, STARD9, SNAPC5, WDR43, SCARNA14, PTGDR, TGM7, ZSCAN29, LCMT2, MAPDA, TGM5, EPB42, CCNDBP1, TMEM62, GPHN,
HHIPL1, NID2, DIS3L, AQP9, RAB27A, SERPINA11, FSCB, CLCF1, TIPIN, LOC100130987, RGS6, PELI2, COA8, CLBA1, CDCA4, ZNF519, MIR4710, SCG3, DMXL2, FAM181A, FAM181A-AS1, GPR132, INTS14, SERPINA1, DNAAF4-CCPG1,
TYMS, CLUL1, TYMSOS, ONECUT1, DPP8, SNX22, PPIB, TXNDC16, SNX1, TLN2, AP4E1, DCAF13P3, NEDD4, CATSPERB, TUBGCP4, GPR152, RPS6KB2, PTPRCAP, CORO1B, RAD9A, SPATA7, MIR5580, PPP4R3A, LACTB, RPS27L,
ESR2, MIR4511, TRIP11, MAPK1IP1L, ARPP19, CHKA, APH1B, SGPP1, CA12, CBX3P2, KCNK10, MYO5A, SYNE2, LINC01148, RPLP1, KIF23, ANP32A-IT1, MIR4312, PPP2R5E, C11orf24, L3MBTL4, GABPB1-IT1, MIR4712, GABPB1-AS1, GABPB1,
CORO2B, PYGO1, EWSAT1, FRMD6-AS1, L3HYPDH, GPR135, JKAMP, GPR137C, SERPINA12, MAP2K1, NRXN3, BLOC1S6, SMAD6, DOC2GP, CCDC198, NAA30, RTRAF, LCTL, USP3-AS1, FBXL22, EML1, ZWILCH, TTC8, C15orf61, IQCH-AS1,
ELL3, IQCH, EFCAB11, TMEM260, CEP170B, MIR4713, TIPE3, VESTAR, INF2, ACOT2, ADSS1, ZBTB42, AKT1, SIVA1, GLDN, CYP19A1, PLD4, AHNAK2, KIAA0586, TSHR, SIX6, C14orf39, KCNH5, LARP6, THAP10,
C14orf180, TMEM179, DACT1, CYP46A1, GPR65, HISLA, TDP1, LOC100192426, ADAM10, GPHB5, LOC642426, FBLN5, OTX2, CNIH1, GMFB, YES1, CDKN3, ZC3H14, TC2N, OTX2-AS1, SIX1, CSNK1G1, FEM1B, CDK2AP2, TMEM134,
CABP2, CABP4, AIP, PITPNM1, CGRRF1, BMP4, ITGA11, LOC642423, TPM1, CIAO2A, MIR4308, NRXN1, SAMD4A, GPR68, GCH1, TIMM9, TOMM20L, ABHD12B, RAB8B, PYGL, TP53BP1, SLC24A1, DENND4A, NUDT14, SPESP1,
PAQR5, SERF2, MIR1282, SERINC4, HYPK, MFAP1, SERF2-C15ORF63, POLR2M, ANP32A, LRP5, BTBD6, TMX1, LINC00640, DAAM1, PRTG, SERTAD4BP, PSMC1, CCDC175, SERPINA9, MIR147B, COXFA4L3, SLC30A4, HMGN2P46, UNC79, UNC13C,
NDUFV1, GSTP1, JAG2, AAGAB, DHRS7, PCNX4, ICE2, DAPK2, RTN1, MEGF11, PDIA3, LDLRAD4, RHOJ, DUOX1, DUOXA1, DUOXA2, PPM1A, SHF, EIF3J, EIF3J-DT, MAP1A, CTDSPL2, WDHD1, SOCS4, CCDC88C,
MIR548Y, PSMA3, ARID4A, PSMA3-AS1, DLGAP1-AS5, PTPN21, CALML4, SIX4, LINC02915, TRMT5, ANKRD30B, USP3, RPS6KA5, ACTR10, TRPM7, PIN4P1, SPPL2A, SMAD3, USP8, MYZAP, WDR76, TCF12, NRDE2, GCOM1, SLC28A2,
KCNK13, DYNC1H1, GATM, AFG2B, SYT16, DGLUCY, SNORA11B

Low copy number (647):
LYRM4, LINC01426, POLE, HTT, AKAP8L, MSANTD1, LOC100128239, GMDS, AKAP8, VIPR1, ITIH1, NEDD9, MB, FLNA, LINC00160, EVC2, SV2B, COL18A1, DIP2A, DGAT2, ZNF331, FLACC1, ATP2B2, CCAR2, LGI2,
QRFPR, HSP90AA4P, DUX4L4, UMODL1, CMTM7, FRAS1, FRG1, ADGRE1, MAML3, SEC24D, PABPC5, ACAN, TRIML2, ZFP42, TRIML1, E2F3, FRG2, MTMR7, SORBS2, OSBPL10, ABCC10, PHF21B, RUNX1-IT1, PSD3, LINC01098,
LOC150776, PTTG1IP, F11-AS1, ITGA9, SLC2A13, TSPEAR-AS2, KRTAP10-3, KRTAP10-2, KRTAP10-1, LRRC3, LRRC3-DT, KRTAP10-6, KRTAP10-5, KRTAP10-4, KRTAP10-8, KRTAP12-2, KRTAP12-1, KRTAP10-9, KRTAP10-11, KRTAP12-4, KRTAP12-3, CFAP410, KRTAP10-10, SUMO3, MBP,
RUNX1, LOC339975, PKNOX1, NDUFV3, U2AF1, HAUS7, FBLN2, MTNR1A, ABCB11, AIRE, PFKL, ICOSLG, GATD3, PWP2, UBE2G2, LINC01547, LOC284837, RRP1, CSTB, RRP1B, PDXK, TFF1, TMPRSS3, TFF2, CBS,
LDLR, JARID2, DNMT3L, CRYAA, FAM86C1P, RSPH1, PICSAR, LINC00163, AGPAT3, IQSEC1, TFF3, FLJ42102, DHCR7, KRTAP5-9, KRTAP5-8, KRTAP5-10, KRTAP5-11, KRTAP5-7, NADSYN1, SRGAP3, PNPLA4, GUCY1B2, KRTAP10-7, LOC100129216, SLX9,
SSR4P1, ITGB2-AS1, ITGB2, TPBGL, MIR326, SNORD15B, KLHL35, RPS3, SNORD15A, LAMTOR1, FOLR3, MIR3165, FOLR1, INPPL1, PHOX2A, FOLR2, MIR139, MIR4696, LIPT2, TRAPPC10, PTPRN2, OR2AT4, LOC642852, POFUT2, UMODL1-AS1,
MIR4692, STARD10, ARAP1, FAT1, ATG16L2, TRPM2, KRTAP10-12, SIK1, COL18A1-AS2, POLR1H, PPP1R11, TRIM31, ARRB1, IL18BP, RNF121, LOC100133315, SLCO2B1, GPR39, GDPD5, CSGALNACT1, POLD3, KCNE3, SERPINH1, CLPB, MOGAT2,
PDE2A, RNF169, LINC01060, HMGN1, BRWD1-AS1, KCNQ1, ME3, LOC283214, PCDH11X, HLA-J, SORCS2, UCP2, UCP3, DNAJB13, COA4, MRPL48, P4HA3, LINC00313, RNF39, SPCS2, ANAPC15, LRTOMT, PGM2L1, NUMA1, MAP6,
CHRDL2, NEU3, LOC100129027, SH3BGR, B3GALT5-AS1, FBN1, P2RY6, RELT, FAM168A, PLEKHB1, PPME1, LINC00319, TMEM266, GET1, B3GALT5, IGSF5, XRRA1, SLC37A1, MIR4760, OR2J3, OR2B3, OR2W1, LOC100129636, ZNF311, LOC401242,
TRIM27, OR5V1, OR10C1, OR14J1, OR12D3, OR11A1, OR12D2, KAZN, FAM167A, SPATC1L, FTCD, PCBP3, COL6A1, COL6A2, SETD4, CBR1, LCA5L, CHAF1B, MORC3, CBR3, LINC00114, PSMG1, BRWD1, C2CD3, ARHGEF17,
P2RY2, PAAF1, XYLT1, DSCAM-AS1, OR2H1, MCM3AP-AS1, LSS, SIM2, ADARB1, ABCG1, DSCR4, DSCR8, DSCR10, FCHSD2, OCA2, MIR802, ZSCAN31, ZSCAN9, TOB2P1, ZKSCAN4, NKAPL, ZSCAN26, RAB6A, ZSCAN23, ZSCAN12,
GPX5, SCAND3, ZKSCAN3, CFHR4, COL18A1-AS1, TNS2, LOC554223, HCG4, HLA-G, UBD, HLA-F, GABBR1, MAS1L, PCP4, MCM3AP, KCTD21, ETS2, KCTD14, YBEY, DIP2A-IT1, HCG9, PIGP, THAP12, CLNS1A, OMP,
ZSCAN16, ZKSCAN8, PGBD1, GPX6, KMT2E, AAMDC, INTS4, WNT11, DSCR9, MOG, ZFP57, LINC00323, PLAC4, MIR3197, DSCAM-IT1, GDPD4, C21orf58, THRSP, PCNT, POLR1HASP, BACE2, NDUFC2-KCTD14, NDUFC2, ALG8, CHIAP2,
AQP11, B3GNT6, RSF1, DEFB108B, UBASH3A, OR2H2, SNORD32B, IFITM4P, VPS26C, LINC01015, TTC3, TSKU, MYO7A, LOC100133286, MGST2, KCNJ15, PKD1L2, RIPK4, LINC00111, MX2, NDUFB2-AS1, NDUFB2, ADCK2, ZBTB21, ZNF295-AS1,
RIPPLY3, CAPN5, EMSY, MKRN1, KDM7A-DT, KDM7A, HLA-F-AS1, C10orf105, CDYL2, SLC19A1, GAB2, GUCY2EP, LINC00479, DENND2A, MRPS33, MAMLD1, LRRC32, PDE9A, SLC37A3, UVRAG, WDR4, KCNJ6, NARS2, USP35, PRSS37,
CLEC2L, KLRG2, FMC1, FMC1-LUC7L2, LUC7L2, LOC100129148, MIR4468, TMEM213, ZC3HAV1L, IFT56, ZC3HAV1, TRIM24, OR6B1, OR2F1, OR2F2, SSBP1, WEE2, WEE2-AS1, DENND11, AKR1D1, LINC00112, MX1, PAK1, PODXL, OR2A5,
CHKB-CPT1B, CPT1B, ACER3, OR9A4, CLEC5A, TAS2R3, TAS2R4, TAS2R5, CHST11, KIAA1549, SVOPL, DYRK1A, MIR153-2, AGK, ZYX, FAM131B, GSTK1, CASP2, TMEM139, CLCN1, TAS2R40, TRPV5, KEL, SOFU1, MIR708,
EPHB6, OR2J2, RAB19, OR6W1P, OR6V1, OR9A2, OR2A25, OR2A2, OR2A12, OR2A14, MIR490, MIR5579, MTPN, LUZP6, MIR378D1, TAS2R38, DOP1B, UBN2, LOC100130880, CREB3L2, ATP6V0A4, LINC01000, TAS2R60, TAS2R41, EPHA1,
TRPV6, AKR1B1, MOXD2P, FAM180A, HIPK2, HYAL6P, HYAL4, NDUFA5, ASB15, LMOD2, TAS2R16, PRDM15, FLJ40288, FAM3B, LY6D, PARP12, TMEM229A, SPAM1, SHH, CNPY1, LOC93432, NOBOX, BPGM, AKR1B10, AKR1B15,
TMEM140, CYREN, CALD1, WDR91, STRA8, STMP1, PTN, CRMP1, FEZF1-AS1, FEZF1, WASL, IQUB, MIR4798, KLHDC10, MIR96, RNA5SP244, MIR183, TBXAS1, MIR182, UBE2H, SSMEM1, CPA2, TMEM209, NRF1, EN2,
LOC100130705, KCP, ATP6V1F, SMKR1, IRF5, CALU, CCDC136, OPN1SW, GARIN1A, LOC154872, PRSS58, HLCS, ARHGEF34P, OR2A7, MESTIT1, CEP41, MIR335, CPA1, MEST, TSGA13, CPA5, COPG2, MIR29A, MIR29B1, SLC35B4,
AGBL3, SLC13A4, KLF14, BTN3A3, RNF148, RNF133, MIR4274, SLC13A1, HILPDA, BRAF, ZC3HC1, MNX1-AS1, MNX1, CPA4, MIR3977, SCARNA18, MIR5707, TSPAN33, SMO, LOC407835, TNPO3, TPI1P2, LOC285889, RNF32, RNF32-DT,
PTPRZ1, PRRT4, IMPDH1, RBM28, MGC27345, LYNX1, LEP, ARF5, FSCN3, GCC1, PAX4, NOM1, POT1, GPR37, UBE3C, LRRC4, TMEM167A, LOC100130357, KRABD3, ZNF467, SSPOP, SND1-IT1, LOC100506585, RANBP9, NOL7,
SIRT5, TBC1D7, LINC00244, AASS, MIR595, RNF182, STRIP2, LINC00996, RARRES2, LOC728743, REPIN1, ZNF775, ZBED10P, LRRC61, LMBR1, TAS2R39, DUBR, TMEM170B, SLC6A10P, ZNF786, ZNF425, ZNF398, DGKI, MIR129-1, ZNF800,
MIR593, METTL2B, GIMAP8, GIMAP7, GIMAP4, GIMAP6, GIMAP1, GIMAP5, GIMAP1-GIMAP5, GIMAP2, AHCYL2, ZNF783, ZNF746, ZNF212, ZNF777, ZNF282, ARHGEF5, ESYT2, CTAGE6, CD83, MCUR1, FLNC, KCNH2, ACTR3C, ABCB8,
ASIC3, TMPRSS2, C7orf33, PRKAG2-AS1, CADPS2, CNOT4, PIP, LOC100133461, DNAJB6, TPK1, TMEM176B, TMEM176A, LOC155060, ZNF767P, GBX1, TMUB1, ASB10, EDN1, FASTK, GFOD1, MIR592, FAM181B

Gene set: PECAPJ34CLONEC12
disease: carcinoma, basosquamous cell (Cell Line Ontology, CLO_0008408)
